establishment or maintenance of microtubule cytoskeleton polarity (GO:0030951)
Mus musculus, miEAA, GO Annotations indirect mature

microRNAs (13):
mmu-miR-223-3p mmu-miR-9-5p mmu-miR-758-3p mmu-miR-24-3p mmu-miR-425-5p mmu-miR-362-5p mmu-miR-340-5p mmu-miR-129-5p mmu-miR-686 mmu-miR-15a-5p mmu-miR-297a-5p mmu-miR-335-3p mmu-miR-181a-5p
